Organism: Caenorhabditis elegans
Source: Alliance of Genome Resources disease annotations
Evidence codes: IEA electronic annotation

Associated genes (1):
- sqv-8 (Galactosylgalactosylxylosylprotein 3-beta-glucuronosyltransferase sqv-8): implicated via orthology, IEA based on B3GAT3 (Hsa)

Disease: Larsen-like syndrome B3GAT3 type
A syndrome that is characterized by laxity, dislocations and contractures of the joints, short stature, foot deformities (e.g. clubfeet), broad tips of fingers and toes, short neck, dysmorphic facial features (hypertelorism, downslanting palpebral fissures, upturned nose with anteverted nares, high arched palate) and various cardiac malformations and has material basis in homozygous mutation in the B3GAT3 gene on chromosome 11q12.
Identifier: DOID:0080575
Synonyms: autosomal recessive Larsen syndrome; JDSCD; Larsen syndrome, recessive; Larsen syndrome, recessive type; multiple joint dislocations, short stature, and craniofacial dysmorphism with or without congenital heart defects; multiple joint dislocations, short stature, craniofacial dysmorphism, and congenital heart defects
Parent terms: is a autosomal recessive disease; is a congenital heart disease; is a Larsen-Like Syndromes; is a Growth Disorders; is a Craniofacial Abnormalities
